TBX21 (T-box transcription factor 21) (part 3 of 6)
Homo sapiens, GTRD 20.06

Method: at least one ChIP-seq meta-cluster of the factor in the promoter, -1000 to +100 bp from the transcription start site

Bound genes, continued:
ENSG00000272762, ENSG00000224043, NAAA, LEMD2, CLSTN1, PMFBP1, AP001412.1, GPHRA, AL353771.1, NSA2, AC108868.2, DPY19L4, PORCN, SHLD1, AC104793.1, ITCH, ENSG00000237753, CASP7, TEMN3-AS1, ENSG00000247699, TLE1, HSPA8P15, ENSG00000273004, KLHL9, ENSG00000229228,
ATAD2B, GID4, ENSG00000267278, PITX3, PRRC2B, RNU6-826P, ENSG00000258384, NR2F1, FAM161A, ENSG00000224086, PDCL3, H3P1, ZNF268, AL162595.2, ZC3H7A, C3orf38, SLC36A3, TLR4, KDM2A, USP27X, HJV, PLEC, MRPS14, ENTPD7, ZNF17,
GPATCH3, TPCN2, RABGAP1L, MYO9B, IER3IP1, KDM6B, SIKE1, FMC1, ENSG00000259375, NEDD8-MDP1, PDLIM2, IL17RD, HEXA-AS1, UBE2Q2, ENSG00000159239, SPATA13-AS1, TFPT, DDHD1, PSMD8, COL1A1, MIAT, DCP1A, EBAG9, LINC02851, RSPH4A,
ACOT8, AP5Z1, DUSP11, ZNF84, LOC105375903, ENSG00000227486, MACC1, GVINP1, NUCB1, AC008443.4, MUC12-AS1, DHX32, DAP, PPP2R5B, RPS7, SVIP, GLB1L3, TYMS, TNFSF14, SPOUT1, PABPN1, PRKCQ-AS1, KDM4A, PNN, SMIM14-DT,
RN7SL1, IKZF3, IL18RAP, UBXN4, DGKD, PSME1, TRAV22, OR10A4, NARF, PSMD5, AC003092.1, SKA1, BSG, MARK2P4, METTL5, SSBP1, ENSG00000184414, PLK2, CMTM4, PLD6, C11orf21, KLRK1, NSMCE3, CABLES2, RSL24D1,
AC016700.3, CD48, SCD, SULT1B1, ENSG00000269514, LEF1-AS1, LINC02889, SLC52A2, ZMAT3, FAM86GP, SHF, AC051619.8, LDLRAP1, TMEM129, RAN, KIF27, ENSG00000280607, RNVU1-19, MOGS, RNY1, AC020922.4, CRLS1, SMIM12, TRBV7-4, TM9SF1,
SOCS1, ARHGAP30, CALHM2, PELP1-DT, UCHL5, UNC13D, HGSNAT, ENSG00000231584, LINC00652, TMEM123, LRP6, AC009309.1, ENSG00000264187, SPICE1, CCNJL, ELOA, TMEM59, PEX19, ALDH4A1, GRK3-AS1, MIR4466, SDHD, MIR193BHG, TTC17, THYN1,
TRAF7, ELP3, RNASEH2C, SPIN2B, LRRC8A, SEC61B, GUSBP11, ENSG00000238132, GNG2, ENSG00000261471, PPP1R35-AS1, ENSG00000248693, PIGO, TMEM121, GNS, ARX, CYP4V2, RBL2, RNA5SP159, SEPTIN7-DT, RMP24, RPL37, FIRRM, ATP7A, TENT4B,
MGME1, EPSTI1, HIPK3, CYS1, MBD3, BBS10, CCR2, GINS1, CDKN1A, HAUS1, ENSG00000267986, ENSG00000271698, ENSG00000249806, ENSG00000189423, SORBS2-AS1, TRGV10, CIC, DCTN6, GCNT1, LINC03053, TLCD3B, AL355297.2, ENSG00000234688, AL138831.1, SNX9,
SMPD2, ATP13A3, RIPK1, ANAPC5, SHOC1, ZKSCAN2-DT, SLC25A45, TRBD1, ENSG00000255872, AL360012.1, AC100793.2, TMEM130, MTG1, ENSG00000278953, RN7SKP107, NHP2, ZMYND8, RNU7-143P, CNST, RPS18, HERC5, IQGAP1, ITGB3, SEC23A-AS1, PRSS30P,
ATF7IP, ABCC3, SRP72P2, ZNF880, SIX3-AS1, ENSG00000233170, FOXO3, GAS1RR, ALG3, RPL23AP21, HM13-AS1, UBR7, SYAP1, ENSG00000151327, AC098614.1, MAN2A1, AC010336.1, MARF1, NELFB, ASB15-AS1, LMBR1L, ADGRA3, MDP1, SH3GLB2, HINT3,
HMG20A, WDR48, CYRIB, POU2F1, KIAA0513, ENSG00000230155, IL1R1, BRCA1, ARL6, SFTA2, H2BC7, CDC73, INVS, GLT8D1, MZF1, NFKBID, AP000777.1, ENSG00000236008, ENSG00000224565, MINPP1, AL121672.1, GARNL3, CALML4, CCDC25, PSMB8-AS1,
MAD2L1BP, CCL3, KLK1, GNPTAB, MRPL48, ENSG00000258285, CDK16, RTN4IP1, SEMA4F, SLC11A1, NPLOC4, MON1A, SENP8, MRPS25, ENSG00000280649, KPNB1-DT, ZNF529-AS1, NBAS, RHOF, CCDC15, MGP, FAR1, IL2RG, ILF3-DT, COG8,
GTF3C2-AS2, ENSG00000159712, LINC01091, LAPTM5, AC022509.4, TOMM70, ENSG00000256100, ENSG00000233747, TNFSF12, AC090340.1, CKLF-CMTM1, CFAP65, ENSG00000249069, CD101, TTLL4, ENSG00000254732, TTLL3, ZNF549, AP001160.3, ENSG00000279691, LOC124900339, MIR4521, SAMD9, LINC02593, ENSG00000230695,
SLC33A1, TST, SETMAR, ATP13A4, ADGRE3, ENSG00000279988, CDKL4, SH2D6, AL033528.2, BCCIP, LRIG1, SEC62, BRPF1, SLC14A2, HNRNPL, ENSG00000260657, MTHFR, LOC105274304, NOL11, PRELID3BP5, MAGIX, SEPTIN2, ENSG00000196295, ENSG00000263212, GTF3C2,
LOC101929566, POGLUT2, UFSP1, PNPLA6, CBX4, ZNF770, SHB, AC105180.1, COA1, RDH14, SRSF8, MIR30A, ZNF646, IRAK1, AC011481.1, SEC24A, RN7SKP190, SPRYD4, MIR4439, AL109976.1, EIF2B5, RBMX, SETDB1, C19orf48P, ATL1,
MRPS24, PHF13, MINDY1, CDC42, COPS3, NDUFB1, EMB, INTS14, GPR162, NECAP2, IL18R1, ALG10B, DDX50, AC117394.2, MEGF9, VPS72, ADRA2A, LINC02724, KIR3DX1, SIX5, ZNF425, TMEM231, C4orf33, HS1BP3, TEX9,
NEK3, TRAV13-2, EXOC6, DPY19L2P2, STAT2, CCDC74A, GDI1, MBTPS1, CELF1, LRP1, APOBEC3H, MUC13, BMS1P4, NSMCE4A, SBDS, FASTKD1, IFT46, ZNRF3, ENSG00000224418, AARS2, SIRPG, IBA57-DT, STX6, RUMY1, RPS15,
OSBPL7, PRKCG, GATD1-DT, ENSG00000251298, RESF1, ENSG00000227776, PDE6D, SREBF1, AC010198.1, AC005944.1, ENSG00000272259, MXD4, ENSG00000260778, ZNF286A, MIR875, FAM228B, KDM4B, TTC23, NRDE2, P2RX5-TAX1BP3, EHHADH, TIMM23B, RAC1, PHRF1, ENSG00000063587,
IER5, BMP2K-DT, LOC644269, AC004839.2, DESI2, AL031600.2, ARHGAP11A, ENSG00000251151, COA3, CCDC146, ENSG00000260233, PSIP1, LARP4B, ENSG00000272081, BDH2, FDXACB1, ATP6V1B2, H2AC11, CWF19L2, ABCF3, DYNLL2, CHD1, RNU6-564P, TSPAN1, NR4A2,
ENSG00000238164, SUCLA2, NUDT13, AC005537.1, TMX2, MTG2, ACTG1, OAS1, ENSG00000158169, ENSG00000154874, ZNF793-AS1, NELFA, ADGRL1-AS1, ZSCAN21, RN7SL293P, NOL3, CAMLG, CLDN2, ZNF273, UPF1, COX7CP3, BNIP5, ACADSB, MIR7155, LOC100422418,
ZNF830, SPRY2, AC004817.3, ENSG00000258168, MRPL42, USP35, PMS1, HMSD, RMDN3, ATP5PF, ZNF304, AC147067.1, ENSG00000270405, KDM4D, PALM, AC026691.1, ENSG00000233203, RNF130, SLC75A1, B4GALNT1, ENSG00000270024, MYO9A, AKAP1, STING1, RNU6-849P,
SDCBP, U2SURP, TMEM69, CRYGS, NIBAN1, VARS2, TYK2, ZBTB11, KCTD7, MAP4K4, ADPRHL1, ENSG00000279259, PIM2, NME7, NDUFS7, LGMN, H2BC9, AP000439.3, TRBJ2-1, ARID1B, ENSG00000278982, MED31, P4HB, ZNF582, ENSG00000235790,
SACK1D, PAG1, DPYSL2, SUCLG1, ZNF619, IL7, SYCE3, TAF15, CLN5, DDX17, SLC14A1, ENSG00000206417, AC104184.1, GUSBP1, LINC02227, PDCD10, ENSG00000272657, ZNF181, IDH1-AS1, ENSG00000226441, DAGLA, STARD5, FAM20B, MKNK1, GK,
RIN3, ZBTB10, ILF2, TK2, ENSG00000224786, KMT5C, EPDR1, IK, RBMS3, SLC35F3, ZFAND5, CALB2, LOC124902923, RPS19BP1, CTNNB1, APIP, CRACD, PGM1, AC015849.2, VSTM4, ODC1, STK24, ZFYVE26, ENSG00000280303, AL645941.3,
LHPP, ZDHHC18, SMIM30, ENSG00000247199, ALKBH8, GABPB1, LINC00877, ENSG00000259924, CARS2, NHERF1, RPF1, GARIN3, ENSG00000260742, STX2, LOC107984643, C21orf58, ENSG00000270419, SHLD2, TUBA1B, MAST3, HSD17B7, LYPLAL1-DT, POLI, GNG7, RNF220,
PNOC, USP44, PLCXD2, ZNF37BP, SNAI3-AS1, FAXC, HOXB7, ATP5MF, SUGP1, ITPRIPL1, ENSG00000199927, LOC124901051, ITGB1-DT, PPWD1, PFDN5, GNB1-DT, AKAP19, MELTF-AS1, LRR1, DHX40, MSC, INO80D, STC2, FOXN2, NEU1,
SYCE2, ZNF226, ICAM1, RNF38, PDPK2P, RNU6-2, MYCBPAP, U2AF2, HID1, TOP1, ZNF563, SPRED1, LDLR, MGLL, PRKCH, NUP58, SACM1L, SAMD10, ENSG00000224157, ATXN7L3, MLEC, DRC7, MTCH2, ENSG00000105793, AC118754.2,
FAM110A, TRAV14DV4, SH3BP1, CHST7, RNU6-1, GPATCH8, SLC2A13, LINC02583, PHKB, COMTD1, GRK5, AC008403.3, GOLGA3, SPHK1, ENSG00000229048, KRI1, ANKRD24, CCDC126, PA2G4, TXNDC11, CYTIP, ENSG00000246627, MCM7, CYP27B1, RNF222,
ENSG00000249189, ABCB8, PSMB9, PRDM8, CAST, LHFPL6, EIF3D, MLLT3, TRAJ49, RNU5D-1, PNRC2, CDH1, ZNF841, RFESD, ENSG00000259699, SUGT1-DT, E2F8, DACT1, ENSG00000271040, CLDN22, SQLE, ENSG00000231802, NANOS3, YIPF4, AC005288.1,
MIR6855, AL645465.1, PGS1, CZIB, UBE2L5, AC104506.1, RYR2, ENSG00000258271, SP3, SMG1P5, HESX1, NUCLEOLIN, ENSG00000233246, PCYT1A, PLEKHM1P1, GTF2F2, IFT38, NAA38, AL161729.2, ENSG00000159216, HSP90AB1, DRC4, VPS29, AL445490.1, RP2,
NCAM1, CASP4, BBOF1, ATF5, COMMD8, CDK2AP1, FAM156A, SGK1, TAF10, DAND5, MAK, ASAP2, NCR3LG1, AKAP2, SNRPG, TGFBR2, GRK2, TMEM178B, GHRHR, LOC124902324, DUSP4, EXD1, BLOC1S4, PFKFB3, TTF2,
MTHFS, CYP39A1, AC073896.4, ZFAND2B, FANCI, ENDOG, RNVU1-28, LOC124900217, TMEM42, KMT5B, UTP25, MMRN1, MMAB, CPPED1, ACOX1, BLVRB, EIF1, ZNF555, NUP42, UQCC6, ZNF354C, ENSG00000283679, TEFM, TBC1D32, IDH3A,
MAMSTR, LAG3, REXO2, SRC, PPP1R2, ENSG00000260285, TNKS2, NT5C2, NEIL2, PRRC2C, ENSG00000258941, DNAI1, IRF2-DT, KDM5B, CDR2, RNA5SP82, MRO, AP3M1, HBEGF, DIS3L-AS1, SNORD59A, HSPA2, VPS41, ENSG00000238018, LINC00240,
WNT11, SSX2IP, PLIN2, WDR76, ZNF518A, CUL5, MAGED2, TP53TG5, ZDHHC17, CTSH, ENSG00000228667, VLDLR-AS1, SLC31A2, ENSG00000262879, CHRNB1, LINC01285, TXK, LINC01426, CDK4, TGFBR1, ZNF286B, ENSG00000255145, ENSG00000283151, MORC4, ATP5PB,
SLC30A9, MAPKBP1, PPP2R2A, ATP2B4, ZBTB1, B4GALT5, GPANK1, NCBP2L, SLC16A14, APBA1, LXN, CDKN2B-AS1, BX323046.1, UMPS, CDIPT, CCDC38, TMEM200A, TPT1, PUSL1, EMC2, DNASE2, ZSCAN26, ZNF829, SLC27A4, ZFPL1,
LINC00933, SLC12A8, KAT8, LTF, MAP7D3, ACD, HDGFL2, PSMC3, ENSG00000227201, ERRFI1, SINHCAF, AC015726.2, FBXO5, TARDBP, SEPTIN9-DT, EPC1-AS1, PHETA1, ATG16L1, AL590714.1, MRPL53, NEU4, UBE2R2, NOB1, SYT9-AS1, RPL41,
ELMO2, UBA6-DT, SGSM1, LOC101927687, FCRL3-AS1, CWC15, SLC2A1-DT, ERAP1, PRKAG1, RAC2, MAGOH, ENSG00000259337, ATP23, GGPS1, AC015912.3, CARHSP1, STEAP1B-AS1, ACAP3, SFPQ, RN7SL820P, OPRL1, ORMDL3, RNF111, ENSG00000232963, DUSP23,
UBE2J2, CLHC1, ENSG00000231154, FASTKD5, FZD9, LIG3, CPLANE2, TAF5, IMPDH2, AC068724.1, MGA, GVQW3, CHD3, MSL1, SLC25A10, TTC13, ZBTB45, BAD, ZNF239, POU4F1, COX6B1, ARMCX6, TRAPPC9, HS6ST1, ZNF628,
MEOX1, ERMARD, MAP3K13, FLII, S100PBP, ENSG00000267676, DNAJC5, LOC101927993, ENSG00000115239, FGFR4, RNFT2, ENSG00000225885, ALKBH3, ZYX, ACOT13, ZNF2, ENSG00000224647, MIR4526, AP3B1, MKS1, MED19, AC068205.2, ZNF184, RNF216P1, VDAC1P9,
GSK3A, WDCP, AC090948.2, AC073508.3, ENSG00000275772, ENOX1, ENSG00000251648, SPTLC2, NEURL1, PSMB3, PRPSAP1, ANKH, CDHR2, ENSG00000226659, CREBBP, SEMA4D, LINC02863, FLJ38576, SKA3, NFKBIE, EMC1, TMEM221, PFAS, MEF2A, SKIC3,
CHILL1, SAXO6, UBE3B, CREBL2, CPSF2, ZCCHC24, MIR7848, METTL6, ISY1, ENSG00000236021, POU6F2-AS1, MCCC2, AZGP1P1, ENSG00000261202, LSG1, TFAM, NIPBL, MRPS31P5, PNPT1, ENSG00000245330, ENSG00000261437, ZNF212, HNRNPH2, CDC37, ENSG00000279601,
SFRP4, TMIGD2, RASIP1, ENSG00000276141, RNF152, ADSS1, TTLL9, METTL1, HECTD1, QSOX1, DUSP22, COQ5, MIR17HG, AC026202.2, PIGW, MBD3L1, TMEM9B, NXT2, KAT7, YIF1A, LTC4S, AC017104.3, RN7SKP9, PTPRA, PRR3,
RASA2, SMG8, RRP15, JAKMIP1, ANKRD11, AC098934.4, EDEM3, RPL14, CWF19L1, RPL7AP51, AP3B2, UBIAD1, VPS26A, KHK, RBM18, ZNF267, C16orf86, LINC-PINT, CROT, RN7SL555P, LAMP1, TOP2B, SMAD6, ZNG1E, MIR27A,
CMAHP, ARID4A, KLC4, ENSG00000267239, PSMA2, IFT54, NBPF26, ENSG00000283515, ENSG00000283233, GUSBP2, RNU6-952P, LEMD1, CRNKL1, NR3C2, TRAJ31, SLC41A3-AS1, NUP155, ENSG00000231170, CPM, POM121C, PEX6, ALKBH4, RNF139-DT, MCM3AP-AS1, ENSG00000267383,
WNT3, EEF1A1P4, ERICH6, TOMM40, TTC21A, NRXN2, HNRNPM, ATP6V1F, CCND3, ME2, ENSG00000248909, RNU6-268P, MAPK1IP1L, DLEU2, TAF11, ENSG00000272994, FKBP3, ENSG00000267110, TIPARP, AL020997.2, TAS1R1, RPS10-NUDT3, MIR6080, ENSG00000228432, THEMIS,
TUBA1C, RCN2, HDAC6, CARMIL2, AC007250.1, NRAS, SCN4B, CREM, ELF1, ENSG00000273734, KNSTRN, DNAJB1, CDK12, KLHL22, RELT, ENSG00000283563, PRKN, AC074032.1, CRYBB2P1, GPT2, SYNE2, BICRAL, KLRF1, RNVU1-27, HLA-A,
GET3, LOXL3, ENSG00000273812, GIMAP5, ENSG00000203321, GGT7, AC067750.1, ENSG00000258524, CEP170, PRORSD1P, ENSG00000248503, LINC02256, CASC11, LIAS, CLPB, MSRA, FHL1, MPP3, CHEK2, NOM1, ENSG00000242735, USP48, PRPF38B, ZDHHC21, ANK3,
ENSG00000142539, ENSG00000267265, ZNF225, H4C6, LPIN3, CBL, THOC1, HLCS-AS1, PGK1, ENSG00000264545, ANKRD39, KCTD16, ENSG00000264070, ENSG00000262691, ZYG11B, ENSG00000228903, ENSG00000230284, KRT18P31, TNFSF10, CUEDC1, STIP1, CPNE5, LONP1, AC022113.1, TMEM128,
TRAJ19, ZFP36L1, TXLNA, RN7SL172P, TBCC, AC009630.2, GPR17, OCEL1, AC010735.2, KRTAP12-3, FAM8A1, PNPLA3, CLEC4OP, AC007036.3, GNG5, TAF1D, ENSG00000276991, ELOVL6, PDCD4, RGS18, NOL6, CDK11B, HIF1A-AS3, ZNF879, MIR191,
SLC22A20P, TAMM41, NDEL1, THAP6, ATG4B, MRPS31, C11orf97, CHMP1B, SSB, ENSG00000272933, MRPS18B, NCAPH2, ENSG00000280221, BBX, CCDC125, OPTN, CXCR5, TMEM97, ASB6, FAM161B, CALCA, MED28-DT, ANKHD1-DT, ATP6V0E2, C1orf53,
DYNC1LI1, SCAND3, RPL17, H2BC3, RNU6-8, VPS37D, ZNF655, ITPK1, ENSG00000280400, RAB10, SERP1, BRIP1, CREB3L2, GPR107, PSCA, GNPNAT1, DLG5, IZUMO4, CCM2, MAU2, ZDHHC2, ENSG00000246889, TMEM245, MRPL54, FAR2P2,
EIF3J, BTN2A2, ENSG00000226856, AC090987.1, CCDC18, VPS51, AHDC1, TUFM, DIPK1A, NUDT6, GVINP2, AC120024.1, CENPB, LINC01206, IPCEF1, FHL2, GDI2, ARMCX4, RNASE11, LINC01410, MBD5, DPM1, CLDN12, PAIP1, PHLDB2,
GTPBP4, LINC01140, ZNF232-AS1, AC011815.2, HIGD1A, RN7SKP181, OASL2P, ENSG00000231599, ZNF654, NMUR1, ENSG00000280247, CA8, GATA3, ENSG00000280755, UIMC1, ENSG00000237139, SEC24C, NUSAP1, UBXN10-AS1, CCDC117, RBM15, INTU, FGD3, ENSG00000258924, RAB18,
SCMH1-DT, ENSG00000276805, PLEKHF1, RN7SKP13, RPL34, AHNAK, ENSG00000122043, NORAD, SRA1, AUTS2, MRPL20, MPPE1, PPRC1, DDRGK1, ENSG00000272502, SERGEF, FNTB, ENSG00000260608, IGLV9-49, TCHP, CDCA5, LIPT2-AS1, COQ7-DT, FOXO4, SLAMF8,
SEC11C, GSR, AC009159.1, NKX2-6, ICOS, PABIR3, CDK6-AS1, AC116036.2, ZBTB7A, MYO1D, ZNF771, BRCA2, CSRP1, COL4A2-AS2, LOC124904478, DNAJB5-DT, RCSD1, IL3RA, JARID2-AS1, ENSG00000226853, ZZEF1, DCP1B, PTH2, BTG1, TDP1,
PRR14L, PCDHGA11, DCXR, C12orf57, TMEM116, FBXL6, RFK, AUH, DEPP1, ENSG00000258404, SORL1, MFAP1, MZT2A, TSLP, N4BP2L1, UBE2Q2P1, NDUFB3, VPS50, SNHG33, AC118658.1, CDK5R1, CHIC1, TRMT10B, RPL9P24, PDE11A,
GKAP1, RFC4, CHCHD2P1, SLC38A1, TRABD, GBA1LP, LINC00243, TCFL5, ENSG00000245526, CEP43, MYORG, SMAD4, JMJD6, ENSG00000225978, AP001972.4, ENSG00000235366, PRPF40A, ENSG00000124224, ENSG00000253917, GPR63, POFUT2, PPP3CA, DTD1, AC012508.2, PPIP5K2,
DDX47, MTMR11, TMED4, CD7, PCSK7, RNF24, FASTKD4, TRAFD1, TSC2, CIRSR, PAX2, PRIMPOL, NOL9, ENSG00000186854, LRRC8D, TTC8, ZNF585B, EDC4, TLE4, MELTF, LINC02722, RPL17-C18orf32, CNTD1, ENSG00000228485, HAS3,
ARRDC4, ATP5MC3, LINC01159, ENSG00000278050, MIRLET7IHG, ENSG00000278861, NDUFA2, CFAP69, ENSG00000175779, SRRM2-AS1, GINM1, CETN3, NR4A3, AC087752.3, ENSG00000263620, HOXC10, VSIG10L, H2BC8, ENSG00000256128, RPL8, SCFD1, CAPN10, UBN2, RTP5, SCO2,
NFKB2, TAGAP, ENSG00000230091, AC129492.2, SS18L2, ENSG00000267002, PI4K2B, PGM5P2, SPC25, MTERF1, LIN52, GRIFIN, ZNF573, MYO3B, EPHB1, UBAC2, MAPK14, TAMALIN, RAB27A, ZNF565, DUSP6, CISD2, PKN2, GLYR1, LGALS9C,
ENSG00000277922, TRGV5, LINC01972, ARL4D, CDK5RAP3, NDUFAF7, CST9, CD247, CHMP4A, SAR1A, MIR152, MIR574, MIR3939, LRGUK, AL024474.2, UGDH-AS1, ZBED3-AS1, SPATA17, HSD17B8, CD109, IPO7, PPIF, RTN4, SCMH1, ZNF687-AS1,
ENSG00000282885, NFKBIZ, FKBP1A, NUDT1, IKBKB, ME3, COPE, ADSL, MST1R, AL035427.1, RN7SL832P, ENSG00000145391, SLC9D1, SLC6A8, RNU2-2, GOLGA2, FAM241B, TRBJ2-2, AP003064.2, LAMA2, ZCCHC9, ADGRD1, SERPINB6, ENSG00000272162, ENSG00000259984,
TCF19, NIPSNAP2, IFT74, ZNF35, ZNF808, WDR87, CTHRC1, GOLPH3L, TESK1, TUT7, TNFRSF10A, BRSK1, PLCL1, ENSG00000226200, AL352984.1, LINC02920, TMCC1, REX1BD, ZHX1-C8orf76, PIGM, IDE, ZNF79, HMG20B, AC079336.1, SLC2A9-AS1,
SAP30L-AS1, SPECC1, MINDY3, RRAD, UFM1, TRIM7, SYNRG, GRN, FANK1, PRDM11, SLC25A19, ACTA2, UQCRC1, SHFL, MRPS7, UCN2, OAS3, EPB41L3, SLC25A51, CACNG2, LATS1, MKLN1, PLD1, ABCB1, SNAPC5,
RICTOR, ARL6IP4, C1R, TRMT112P2, FAM47E, ZSWIM7, ENSG00000267268, PAFAH1B2, MCM2, GRIK1-AS3, CAPG, DDX60L, DENND1B, SNF8, UBE2L3, C9orf72, SNRPA1, DNAJB11, ZNF277, C19orf38, CCDC57, TXLNG, PMEL, LST1, TCEA1,
GLI1, CFAP20DC, RAB27B, FAM222B, ENSG00000233672, TPI1P2, UQCRC2, ZIK1, ZNF282, FRMPD1, ATP6AP2, LRP11, CCNI, NFKBIL1, SNRNP200, ZFYVE27, BMS1P4-AGAP5, TUBA1A, IKZF4, LINC02265, MED23, SLC39A9, ENSG00000258077, USP21, POC1B-GALNT4,
CLTA, ENSG00000248334, GNL3L, ENSG00000250900, FXR2, CHCHD3, GPR199P, BATF3, MYCBP, RAD51AP1, CCDC134, AL109614.1, LASP1, BCDIN3D, CAMKK2, NXPH3, RAB1B, RNA5SP168, DENND2D, FADS3, KANSL1, SLC9A6, ENSG00000263293, RPS4XP16, LARP1,
LRP11-AS1, NOL7, RETREG3, COX14, ENSG00000231547, SCARNA16, PREP, ENSG00000282682, ENSG00000274259, AL138995.1, DRC12, BCORL1, ZC3HC1, GPR55, FZD4, ST13, ZNF516-AS1, NRSN2-AS1, GGT1, CMTM3, PPAN, RPN1, UBL5, ERAP2, NBPF9,
SPECC1-DT, RNU6-821P, USP46-DT, CCDC14, ENSG00000277465, CDC20, DNMBP, ZKSCAN8, AC006026.3, PTDSS1, ENSG00000141979, TIGD4, ABRAXAS1, MPLKIP, CCR3, ENSG00000259867, OIP5-AS1, FN1, CEP250, SORBS3, ANKRD44, EVA1A-AS, RPL26L1, ATP11A, RN7SL749P,
KLHDC2, IARS1, ENSG00000278962, ZNF554, RPS21-DT, ENSG00000230138, UBAC2-AS1, C11orf68, MAP4K5, ZPR1, VDR, GOPC, MANBA, WASL-DT, EPM2AIP1, FUNDC1, LINC01890, FASTKD3, AC007036.1, EIF3I, CALM1, LRRC4C, ENSG00000232098, SNRPF-DT, AL158071.4,
GIGYF2, C6orf52, FBXO34-AS1, ENSG00000249738, AC020765.2, H3P41, H2AC10P, TRPM2, TACR1, KIAA0319, PICART1, EIF2B4, CBX6, COMMD10, SERPINB1, CELA2A, TRDV1, PUDP, ENY2, PGBD1, LRRC28, LOC100130357, ENSG00000261717, ADA, ANP32E,
PCBD2, NOP16, TMEM179B, TMEM181, HTR7P1, SAMD8, TMEM170B, LY75, IPPK, AC018358.1, HMBOX1, RASD2, ENSG00000257129, AL356441.1, ASCL1, ZNF428, TTC39DP, ERGIC1, CYP4F3, PLSCR3, NUP85, ENSG00000253618, JPT1, RPL24, RN7SL524P,
TP53RK, YY1AP1, MISFA, ZMAT2, FBXO32, ACAD10, GLTP, BCL9, PLCD1, PON2, LINC02356, EMILIN2, ENSG00000250634, PLPP5, GALNT5, DYNLT5, RNVU1-7, ENSG00000238094, ZBED11, AC079447.1, ENSG00000186301, DAB2IP, RPSAP74, OSBPL10, RAD23B,
CCDC159, DUSP15, EPCIP-AS1, KICS2, GBA2, USP25, DYRK2, E2F5, EEF1D, ACADM, TMEM126B, ERCC3, MAOA, HFE, RHOC, MIRLET7I, SF3B3, SLC35A2, GTF2E2, ENSG00000254279, ATRX, ENSG00000230521, FOXO1, LCMT1-AS1, PIK3IP1,
FAM111A-DT, ENSG00000225138, ENSG00000273155, MCTP1, MRPS16, DNAI3, INO80B, MAF1, POLR2B, EMX1, ENSG00000267598, SNX32, AC073314.1, ZNF354A, TCERG1, PCBP1, STARD4, PSMB6, RRP1, SAR1B, LOC101928965, RPA2, SNORD25, AP000757.2, ZNF672,
SAPCD2, AC116366.1, C9orf78, CYP2T1P, AP002433.1, RFXANK, VPS25, TRA2A, FGF14-AS2, GOT2, SRP68, ILF3, PCSK6, SERPINB10, AC064807.3, NRAV, TMEM60, RPH3AL, TMEM14B-DT, NAB1, PTK7, HNRNPA1P49, ENSG00000248571, MBTPS2, LINC01270,
ENSG00000255073, ENSG00000240180, IMPA1, DTWD1, ADCY4, AC074044.1, MYL12-AS1, ENSG00000268173, PEX11A, ASNS, LINC01317, ATP5F1A, RNVU1-1, TMEM187, BTBD7, USP42, PUS1, IL32, PSME4, PTPRJ, TNFAIP1, FAM219A, PARD6A, LINC01806, MRPS5,
PHKG2, DLGAP5, YAE1, CIB4, AC091045.1, ZNF623, RDH11, ENSG00000213205, APOBEC3D, PITPNM1, PPM1J, MIR194-2HG, AP001363.2, ENSG00000234663, RPS6KA2, WAPL-DT, MYOF, PLCXD1, ST8SIA4, SLC22A23, RPP25L, TOMM20L, ZNF580, PLB1, ALPK1,
AC112220.2, CXCR1, APMAP, RNU6-259P, AFAP1, TMEM183A, DPF3, TAPBPL, MAN1B1-DT, NDUFS2, TRGV4, RNF125, C1QTNF1, MIR6821, PDE7B, ENSG00000278922, APP, ENTPD5, KLHL20, ADCK1, ANGPTL6, FMNL3, PER2, PSMC6, LZTS2,
SAILR, GLCCI1, AL807740.1, LINC03234, AL138831.2, TRIM25, RNF4, P3H4, MARVELD1, LOC101927344, ARB2A, CCDC110, TSC22D3, FAM66C, ZBTB26, CALR, LTA, EIF3F, MPRIP, UBE3A, S100Z, DENND11, CUL4B, MAP3K20, ECI1,
PIK3R2, CHD9NB, AC090617.1, FCER2, XRN1, TMPRSS5, TRIM21, MYO18A, CDK8, DEPDC1B, SUCLA2-AS1, NEURL2, CT75, MIR4453HG, AC245014.3, ULBP3, KLK2, ZBTB32, ZFAS1, ITGA5, AL162741.1, DDR2, SNORD104, LOC124900414, PKP2,
THOP1, LOC105371734, TP53, HP1BP3, DDAH2, CSRP1-AS1, EXO1, RP9P, IFI35, PACS1, TREX2, C12orf75, C5orf24, TIMM17A, CTDSP2, SAP30BP, GNB2, SPCS2, NUDT14, LSM4, ENSG00000267385, CDCA2, LNPEP, SECISBP2L, DAB1,
MIR3185, CYP20A1, FAHD2A, ZNF423, MCM3AP, BARHL1, ENSG00000265008, TMEM230, CALCB, LOC124900441, ENSG00000270775, ICMT-DT, LINC00951, XPNPEP1, MACIR, SLC43A3, AC091564.2, PDCD11, ITPRID2, RIOK3, NDUFA13, AL117332.1, GK5, ZNF397, ALG5,
ATP5PDP1, SLC25A29, RWDD3-DT, TJP2, AC010883.1, ENSG00000272562, TRIM59-IFT80, ERI3, PPP2R3C, CALD1, BOLA3, STK10, MED12, RBBP8, MAP3K12, TAF2, CYP2R1, HCG18, TSLIG2, TTLL12, RASGRP2, ZNF546, NCOA3, ACTR3C, RPL26P5,
MXI1, MAL2, PJA2, PLAAT4, RNA5SP155, ZGRF1, KIF20A, PPEF1, RINT1, ENSG00000261431, ZNF599, SNORD84, ALOX5AP, CCZ1P1, AL035420.3, THAP2, FAM120A, AC012150.1, CD68, AC100861.2, CDK2, AC007879.2, APAF1, AC007950.2, KDM7A-DT,
ERMAP, ZSWIM4, CLPP, JMJD4, AL049796.1, LMNB1-DT, TRAV5, OXA1L-DT, FARSA, ALPL, ENSG00000233396, RNU6-742P, R3HDM2, RPAP1, RHBDF2, AC009126.1, RPN2, CA11, BRI3, ODAD1, PRPF19, TSPOAP1, ETFDH, PCNX2, TOMM22,
PLK1, ANKRD20A11P, KBTBD6-DT, CHAMP1, HEATR6, AC114321.1, NLN, MARCHF6, SPEN, CCNB1IP1, TAF12, PEA15, AMIGO3, CNIH2, PTGER3, RNU4-75P, DHRS12, LPAR6, CIAO3, TTC39C-AS1, CLIC1, ENSG00000265257, CCDC91, EIF1AY, VWCE,
LRIF1, LUZP1, RND2, GSTM2, HERPUD2, TSEN54, ENSG00000244560, AKAIN1, ENSG00000224897, AC022706.1, MIR4437, RAPGEF1, RTF2, GPS2, TOR1A, H2AC9P, AC011466.1, RNU1-19P, ADAMTS17, HCCS-DT, ATP5MJ, ARHGEF1, VEGFB, AC068580.1, NKTR,
TPRA1, RPS3A, BFSP1, BCL3, ZBTB35, KCTD2, SKAP1, PIR, NIFK-AS1, GPI, LINC00863, CHN2, OTULIN-DT, SNX3, DYNLRB2, HDDC3, CINP, AC079313.2, AURKAIP1, TPM4, MYO5A, ANKRD55, SAXO1, ENSG00000230953, AC126763.1,
CCDC88B, ENSG00000273179, LOC101927702, ORAI3, DNM1L, ENSG00000233081, LCN15, BLTP2, RCN3, MTAP, ELMOD3, AAMDC, CDK5RAP1, KANSL1-AS1, ENSG00000226944, TNFRSF18, NOD1, CACNA2D2, UBR3, EEF1AKMT3, ENSG00000258017, ENSG00000265118, METTL21A, LINC02068, PDAP1,
BRPF3, ROM1, SSR1, COX18, BTN3A3, RNU6-230P, ADAM18, ADGRE1, PPOX, ZNF225-AS1, SSBP2, SLCO4A1, GGCX, GTF2IP4, ENSG00000261886, LINC02274, LINC01630, ENSG00000273137, NRBF2, RNVU1-26, ITGAM, MIR3689C, ATP6V0C, AL355297.3, TTC1,
GUCY1B2, AL513324.1, SFTPB, ZBTB34, HAR1B, LAX1, TRBC2, FBXO28, ENSG00000228144, FAABTP, CRHR1, PELP1, SHISA8, RPL27A, HSD17B7P2, ATP5PO, PRKD3, ZNF224, PLPP1, EGR3, ERMN, HSDL2, CENPW, CLTB, PRXL2B,
LRRD1, AKT2, FARSB, RNASE6, ENSG00000271361, SUN2, ENTPD1-AS1, PRPF3, AL158835.2, ARL4A, HDGFL3, TMEM216, ZNF418, ST6GALNAC3, DUSP5, SH3PXD2A-AS1, SLC5A2, SNRPF, IL6R-AS1, RND3, TMEM107, NAT10, BRD2, PRMT3, EIF3K,
AFF4, TKT, CHERP, H4C1, CEP120, SLAMF1, NRP1, DNPEP-AS1, H4C5, DACT3-AS1, UFD1-AS1, TACC3, HCFC1R1, GCLM, ZNF865, NFE2L1, RNA5SP456, AC011450.1, LINC01038, MCM6, USP45, ENSG00000226968, ENSG00000230918, ENSG00000282527, NUP54,
PYURF, ENSG00000271380, H2AC15, LOC124901449, ZNF783, LUC7L3, LINC01569, LRRC61, PPP1R15B, TMEM50B, RIMOC1, CMPK1, ENSG00000267375, PCM1, FCHO1, LOC124900246, C2orf76, TIMM8B, SIRPB1, AC005229.4, MNT, HOMER3, SIDT1, DHX16, AC036214.2,
FKBP10, LIPE, RAB3IP, BCL2, ESPNL, DCLRE1C, H2BC26, LIPT1, RCC1L, DNAJA2-DT, POMP, MRFAP1, RNASEH2A, SELENOP, ENSG00000254887, RN7SL756P, VTN, AC009560.1, ENSG00000234494, SCLY, AC004803.1, ENSG00000259372, LINC00539, LTBP2, STEEP1,
TRIM37, CRTC3, TMEM267, NHEJ1, LGALS8-AS1, DNAAF8, PPIH, PRPF40B, C16orf95, SF3B6, F2R, TLE6, HAT1, ITGA4, AL137060.3, ENSG00000233509, FDXR, ENSG00000259003, IQCH, ITSN1, CXCL10, ZNF575, FGR, GSK3B, POLH,
NPSR1-AS1, LOC105372295, ST3GAL2, TRPT1, VPS13C, RSPO2, FCSK, CISD1, ATF7, CMTM7, ENSG00000260874, DNAAF19, AC007881.2, RUBCNL, TAF1C, STPG4, EMD, AP002358.1, ENSG00000272459, EXOSC9, RPIA, ENSG00000232947, ZC3H6, ENSG00000229291, CDKN2A,
TESC, H4C11, RHOXF1-AS1, AC018653.1, ENSG00000188185, ANAPC10, PIEZO1, HIBCH, ZNF787, PELI1, ANKRD19P, HRGP1, MPHOSPH10P1, AOAH, TFDP1, DDIT3, DNAJA3, SGSH, PITPNA-AS1, COTL1, ENSG00000253695, AC008686.1, ATN1, THAP12, INO80,
OSBPL3, TMEM165, DDX39B-AS1, LOC105373418, PROSER2-AS1, RNU7-70P, HSD17B10, GRWD1, PRICKLE3, ALDOC, DPYD, MVP, ZNF195, ENSG00000228404, UBC, SNHG4, ENSG00000223968, CRYZL2P-SEC16B, AJ009632.2, ENSG00000273345, CRYL1, ZBTB48, FLAD1, SNTB2, ENSG00000267334,
Metazoa_SRP, AL365273.1, IRF1, MIGA1, MIR5093, PYGM, CBX8, AC011726.3, CHAF1B, SCN8A, ENSG00000254973, ENSG00000278813, EFNA3, RNU6-1149P, ENSG00000280331, ENSG00000169084, CD55, KLHL2, RUVBL1, OTUD3, PIGZ, GOLGA8M, TIAM1-AS1, MRPL33, IMP4
